# il2rb

Organism: Homo sapiens
Source: Harmonizome dataset GeneRIF Biological Term Annotations
Set type: biological term
Association: gene-biological term associations from literature-supported statements describing functions of genes
Measurement: association by literature curation

interleukin 2 receptor, beta. The interleukin 2 receptor, which is involved in T cell-mediated immune responses, is present in 3 forms with respect to ability to bind interleukin 2. The low affinity form is a monomer of the alpha subunit and is not involved in signal transduction. The intermediate affinity form consists of an alpha/beta subunit heterodimer, while the high affinity form consists of an alpha/beta/gamma subunit heterotrimer. Both the intermediate and high affinity forms of the receptor are involved in receptor-mediated endocytosis and transduction of mitogenic signals from interleukin 2. The protein encoded by this gene represents the beta subunit and is a type I membrane protein. [provided by RefSeq, Jul 2008] (NCBI Entrez Gene Database, 3560)

Genes (4):
IL21, IL2RB, IL2RA, IL2
